GO term: nuclear telomere cap complex
Species: Candida albicans SC5314
Database: Gene Ontology annotations
Description: A complex of DNA and protein located at the end of a linear chromosome in the nucleus that protects and stabilizes a linear chromosome.
Identifier: GO:0000783
Parent terms: is a telomere cap complex; is a nuclear protein-containing complex
Child terms with annotated genes: CST complex (1)
Aspect: cellular component
Evidence codes: IGI genetic interaction; IPI physical interaction

Genes annotated directly (2):
- STN1 (Stn1p): part of, IPI with CGD:CAL0003343 PMID:20008938; IGI with CGD:CAL0001791, CGD:CAL0003343 PMID:20008938
- TEN1 (Ten1p): part of, IPI with CGD:CAL0000369 PMID:20008938; IGI with CGD:CAL0000369, CGD:CAL0001791 PMID:20008938
